Organism: Homo sapiens
Source: Human Protein Atlas

Genes (129):
- AC233755.2
- AMZ1 (archaelysin family metallopeptidase 1)
- BCL2L10 (BCL2 like 10)
- BHLHA15 (basic helix-loop-helix family member a15)
- BHLHE41 (basic helix-loop-helix family member e41)
- BTN1A1 (butyrophilin subfamily 1 member A1)
- BTNL9 (butyrophilin like 9)
- CAV1 (caveolin 1)
- CHAD (chondroadherin)
- COCH (cochlin)
- COL4A3 (collagen type IV alpha 3 chain)
- CPNE5 (copine 5)
- CPSF4 (cleavage and polyadenylation specific factor 4)
- DNAJC5B (DnaJ heat shock protein family (Hsp40) member C5 beta)
- DYNC2I2 (dynein 2 intermediate chain 2)
- E2F5 (E2F transcription factor 5)
- EIF5AL1 (eukaryotic translation initiation factor 5A like 1)
- ENSG00000278263
- FCRL2 (Fc receptor like 2)
- GPM6A (glycoprotein M6A)
- IGF1 (insulin like growth factor 1)
- IGHA1 (immunoglobulin heavy constant alpha 1)
- IGHA2 (immunoglobulin heavy constant alpha 2 (A2m marker))
- IGHG1 (immunoglobulin heavy constant gamma 1 (G1m marker))
- IGHG2 (immunoglobulin heavy constant gamma 2 (G2m marker))
- IGHG3 (immunoglobulin heavy constant gamma 3 (G3m marker))
- IGHG4 (immunoglobulin heavy constant gamma 4 (G4m marker))
- IGHJ4 (immunoglobulin heavy joining 4)
- IGHJ5 (immunoglobulin heavy joining 5)
- IGHV1-18 (immunoglobulin heavy variable 1-18)
- IGHV1-3 (immunoglobulin heavy variable 1-3)
- IGHV2-70 (immunoglobulin heavy variable 2-70)
- IGHV2-70D (immunoglobulin heavy variable 2-70D)
- IGHV3-15 (immunoglobulin heavy variable 3-15)
- IGHV3-20 (immunoglobulin heavy variable 3-20)
- IGHV3-23 (immunoglobulin heavy variable 3-23)
- IGHV3-35 (immunoglobulin heavy variable 3-35 (non-functional))
- IGHV3-43 (immunoglobulin heavy variable 3-43)
- IGHV3-48 (immunoglobulin heavy variable 3-48)
- IGHV3-49 (immunoglobulin heavy variable 3-49)
- IGHV3-53 (immunoglobulin heavy variable 3-53)
- IGHV3-64 (immunoglobulin heavy variable 3-64)
- IGHV3-66 (immunoglobulin heavy variable 3-66)
- IGHV3-73 (immunoglobulin heavy variable 3-73)
- IGHV3OR16-12 (immunoglobulin heavy variable 3/OR16-12 (non-functional))
- IGHV3OR16-13 (immunoglobulin heavy variable 3/OR16-13 (non-functional))
- IGHV3OR16-8 (immunoglobulin heavy variable 3/OR16-8 (non-functional))
- IGHV3OR16-9 (immunoglobulin heavy variable 3/OR16-9 (non-functional))
- IGHV4-28 (immunoglobulin heavy variable 4-28)
- IGHV4-30-2 (immunoglobulin heavy variable 4-30-2)
- IGHV4-4 (immunoglobulin heavy variable 4-4)
- IGHV4-59 (immunoglobulin heavy variable 4-59)
- IGHV7-4-1 (immunoglobulin heavy variable 7-4-1)
- IGHV8-51-1 (immunoglobulin heavy variable IGHV8-51-1 (non-functional))
- IGKC (immunoglobulin kappa constant)
- IGKJ1 (immunoglobulin kappa joining 1)
- IGKV1-12 (immunoglobulin kappa variable 1-12)
- IGKV1-16 (immunoglobulin kappa variable 1-16)
- IGKV1-17 (immunoglobulin kappa variable 1-17)
- IGKV1-39 (immunoglobulin kappa variable 1-39)
- IGKV1-6 (immunoglobulin kappa variable 1-6)
- IGKV1-9 (immunoglobulin kappa variable 1-9)
- IGKV1D-17 (immunoglobulin kappa variable 1D-17)
- IGKV1D-42 (immunoglobulin kappa variable 1D-42 (non-functional))
- IGKV1OR2-108 (immunoglobulin kappa variable 1/OR2-108 (non-functional))
- IGKV2-24 (immunoglobulin kappa variable 2-24)
- IGKV2-30 (immunoglobulin kappa variable 2-30)
- IGKV2-40 (immunoglobulin kappa variable 2-40)
- IGKV2D-28 (immunoglobulin kappa variable 2D-28)
- IGKV2D-30 (immunoglobulin kappa variable 2D-30)
- IGKV3-15 (immunoglobulin kappa variable 3-15)
- IGKV3-20 (immunoglobulin kappa variable 3-20)
- IGKV3-7 (immunoglobulin kappa variable 3-7 (non-functional))
- IGKV3D-11 (immunoglobulin kappa variable 3D-11)
- IGKV3D-15 (immunoglobulin kappa variable 3D-15)
- IGKV3OR2-268 (immunoglobulin kappa variable 3/OR2-268 (non-functional))
- IGKV4-1 (immunoglobulin kappa variable 4-1)
- IGKV6D-21 (immunoglobulin kappa variable 6D-21 (non-functional))
- IGLC1 (immunoglobulin lambda constant 1)
- IGLC2 (immunoglobulin lambda constant 2)
- IGLC3 (immunoglobulin lambda constant 3 (Kern-Oz+ marker))
- IGLJ1 (immunoglobulin lambda joining 1)
- IGLJ2 (immunoglobulin lambda joining 2)
- IGLJ3 (immunoglobulin lambda joining 3)
- IGLL1 (immunoglobulin lambda like polypeptide 1)
- IGLV1-40 (immunoglobulin lambda variable 1-40)
- IGLV1-44 (immunoglobulin lambda variable 1-44)
- IGLV1-47 (immunoglobulin lambda variable 1-47)
- IGLV1-50 (immunoglobulin lambda variable 1-50 (non-functional))
- IGLV1-51 (immunoglobulin lambda variable 1-51)
- IGLV2-11 (immunoglobulin lambda variable 2-11)
- IGLV2-14 (immunoglobulin lambda variable 2-14)
- IGLV2-18 (immunoglobulin lambda variable 2-18)
- IGLV2-23 (immunoglobulin lambda variable 2-23)
- IGLV2-33 (immunoglobulin lambda variable 2-33 (non-functional))
- IGLV2-8 (immunoglobulin lambda variable 2-8)
- IGLV3-10 (immunoglobulin lambda variable 3-10)
- IGLV3-12 (immunoglobulin lambda variable 3-12)
- IGLV3-19 (immunoglobulin lambda variable 3-19)
- IGLV3-21 (immunoglobulin lambda variable 3-21)
- IGLV3-22 (immunoglobulin lambda variable 3-22)
- IGLV3-27 (immunoglobulin lambda variable 3-27)
- IGLV3-9 (immunoglobulin lambda variable 3-9)
- IGLV4-69 (immunoglobulin lambda variable 4-69)
- IGLV5-48 (immunoglobulin lambda variable 5-48 (non-functional))
- LOC102723407 (immunoglobulin heavy variable 4-38-2-like)
- MAGED4 (MAGE family member D4)
- NPIPB15 (nuclear pore complex interacting protein family member B15)
- NPIPB7 (nuclear pore complex interacting protein family member B7)
- OXCT2 (3-oxoacid CoA-transferase 2)
- PALM2AKAP2 (PALM2 and AKAP2 fusion)
- PLA2G2D (phospholipase A2 group IID)
- PLAAT2 (phospholipase A and acyltransferase 2)
- PLEKHG7 (pleckstrin homology and RhoGEF domain containing G7)
- PTPRB (protein tyrosine phosphatase receptor type B)
- RASSF6 (Ras association domain family member 6)
- SDC1 (syndecan 1)
- SDR16C5 (short chain dehydrogenase/reductase family 16C member 5)
- SGO1 (shugoshin 1)
- SOX5 (SRY-box transcription factor 5)
- SSPN (sarcospan)
- SYBU (syntabulin)
- TAL2 (TAL bHLH transcription factor 2)
- TAS1R3 (taste 1 receptor member 3)
- TCF3 (transcription factor 3)
- TNFRSF13B (TNF receptor superfamily member 13B)
- UCHL1 (ubiquitin C-terminal hydrolase L1)
- YARS2 (tyrosyl-tRNA synthetase 2)
- ZNF860 (zinc finger protein 860)

Gene class: Blood expression cluster 17: B-cells - Immunoglobulins
